# ZSCAN5A (zinc finger and SCAN domain containing 5A)

Organism: Homo sapiens
Source: ChEA3 tissue library, ovary
Content: genes co-expressed with the factor in samples of this tissue

Co-expressed genes (300):
TRIM22, ZNF554, PTDSS1, LRIG2, RP11-404P21.8, SWAP70, VWA5B1, ZNF347, RPF1, AC110926.4, SLC14A2, PLA2G4C, PPP4R3C, TBC1D32, TCF21, SNRPGP16, CTD-2521M24.4, RPS3AP17, ZYXP1, OR8K2P, KRTAP13-6P, MTO1, RP11-309H21.4, LST1, PRXL2C,
RP3-437C15.2, DBR1, IGKV3-25, PGBD4P4, RPS27AP14, FAM227A, AC003958.6, RP11-432M8.20, SPATA6L, RP11-228O6.2, PGBD4P5, RP11-1299A16.1, CTD-2151L9.2, SEPTIN7P9, RP11-700E23.3, RP5-945F2.1, RP11-279O22.1, CTD-2355J17.2, RP11-790I12.3, CTD-3073N11.5, RP11-63N3.2, RP11-363E6.1, RP11-317P15.6, CTD-2026D23.1, LL22NC03-23C6.15,
RP11-438F14.10, ARL2BPP6, LL22NC03-84E4.13, RP11-78E6.1, RP11-521D12.4, NPFFR1, CTD-2335L22.6, CFAP97D1, ZBTB3, RP11-215I16.1, ZNF555, AC103563.6, RPS29P26, OR5AL2P, COX6B1P7, VN1R36P, RP11-2L13.1, CTD-2351A8.1, HLA-DQB3, OR10AF1P, RP5-1004I9.2, RP11-598F17.2, RP11-341A22.1, IGKV3-31, RP11-432M8.21,
RP11-296C13.1, OR4R3P, RP11-20I6.1, COX5BP8, MTCO3P30, RP11-89K18.1, RP11-647P12.2, AP000567.27, RP11-307A17.2, RP11-20E23.1, RP11-463J7.1, TCTN1, AC011233.2, RP1-281E18.1, TRAV15, MTCO2P3, RPL18AP17, RP11-432M8.6, TRMT112P5, RP3-388N15.2, MTCO3P41, RP11-169E6.3, RP11-435I3.1, CTD-2616J11.15, KRTAP13-5P,
RP13-77O11.12, RP11-432M8.10, HCFC2P1, RP4-655C5.7, IGHVIII-11-1, RP11-93K22.7, RP11-61K20.1, RP11-782E2.2, RP11-174C7.1, FECHP1, AL023806.1, IGLVIV-66-1, RP11-384D10.1, RP11-321E2.11, RP11-23A22.1, RP13-359K18.1, RAC1P8, SOCS5P1, FBXO15, KRTAP19-10P, SLC25A16, OR4U1P, RP11-27G13.5, SLC2AXP1, RP11-710N8.3,
RNF138P2, OR5BM1P, AARS1P1, CTD-2027G2.1, RP11-38O14.6, IGKV2-19, FTLP19, VENTXP2, RP4-657M3.2, RP11-179G8.1, PPIAP17, IGKV3OR2-5, RP11-370P15.1, RP11-185J20.2, RP11-193H5.9, RP4-775D17.1, OR2E1P, IGHVII-49-1, AE000659.41, SNRPFP3, OR4A2P, C1QL1P1, AC005626.3, RPP40P1, RP11-296L20.1,
RP11-463M14.1, IGHVIII-25-1, IGHVII-1-1, RPS29P25, RP11-569H17.1, UBE2V1P12, OR4A44P, RP4-562D20.2, RP11-1O2.2, OR10AK1P, DDX43P2, AC139712.1, IGHV3-50, OR5BN1P, IGHVIII-67-3, CU104787.1, MTND3P24, RPL7AP13, RP11-21I4.4, MTCO3P46, CUX2P1, RP11-529A4.5, LL22NC03-84E4.8, RP11-683L23.6, RP11-654F3.1,
AC135999.2, TBR1, RPS28P1, RP11-5C23.4, RP1-90J20.10, CTA-125H2.3, RP1-60G11.1, DEFB106A, IGHVII-43-1D, RP11-107P7.2, CST12P, RP11-341G2.3, RP11-541G7.4, RP11-812E19.13, RP11-121C1.1, CTD-2272G21.1, RP4-668E10.3, RP11-89M20.1, PIEZO1P1, RP4-655L22.5, RP11-443B9.1, IGHV8-51-1, RP11-726G23.3, MTND4LP18, AC090955.5,
RPS27P18, IGHVIII-26-1, RP11-163I18.2, RP11-134N8.2, CALML4, IGLVI-42, TSEN15P3, TRIM60P16, RP11-192B18.1, RP11-359P14.3, XXYAC-YR12DB5.1, VN1R31P, RP13-146A14.1, RP11-793L10.1, RP11-265D19.8, RP13-577H12.3, IGLVVII-41-1, RP11-304C16.2, MTND5P22, RP11-475F14.1, MARCKSL1P2, RP11-483E23.7, RP11-726G23.8, IGLV3-15, MTND4LP26,
AC097463.2, RP3-380C13.2, RP11-598G2.1, REXO1L9P, AF196972.10, RP11-134C1.1, AC005794.1, KRTAP8-2P, RP11-73B8.3, RP11-960H2.1, GXYLT1P1, UBE2V1P10, TAAR7P, SUZ12P1, IGHVIII-67-4, IGLVIV-53, RP11-449J3.3, SNRPGP6, AC087499.8, RP11-468N14.3, RP11-693I21.1, OR4R1P, RP5-891H21.1, MTND4LP25, RP11-578F21.13,
AP001506.1, NDUFA5P7, RP11-654C22.1, RP4-630C24.1, KRTAP8-3P, MRPS17P3, RP11-774G5.1, RP11-557C9.3, RP11-790L1.3, RP11-5K16.3, AC004866.1, RP5-1051D14.2, RP11-75A5.1, RPL34P29, RP11-274E7.1, AC107399.1, RP11-284L19.1, RP11-512G4.1, RP5-964H19.4, WARS2P1, RP5-905H7.4, RPF2P2, RP11-21C4.5, CTD-2060F24.1, RP11-76H14.5,
RP11-492L8.1, RP11-467I20.4, TUBBP11, RP11-448N11.3, RP11-168J5.2, SLC4A5, RP11-118G23.4, RP11-443C10.3, AC007115.3, RP11-185O21.1, AC114755.2, PRELID3BP2, RP11-80F22.16, OR5B15P, AP000362.1, MTATP6P30, RP11-453D21.1, RFPL4AP7, RP11-567B20.1, RP11-745K9.2, TXNL1P1, CTD-3073N11.7, AC027124.3, RP11-148O7.2, AC078974.2
